Organism: Homo sapiens
Source: Harmonizome dataset TargetScan Predicted Conserved microRNA Targets
Set type: microRNA
Association: target gene-microRNA associations predicted using conserved miRNA seed sequences
Measurement: association by computational motif search

Genes (190):
TSPAN17 METTL4 PDIA4 CSTPP1 CEP44 KPNA6 SULF1 TENT4B RRP1B PLEKHG2 NHSL3 TOB2 EIF4G3 ANGPT4 KCNIP2 SBDS SSH2 MAPK1 BMP2 CBL SOX7 CHIT1 GOLT1A DCX SPEG
MED19 CD226 DACT1 SLC39A9 HSPA12A GSDMC NEUROD1 IPO9 MAPK1IP1L NPAS4 FOXG1 OTUB2 IQSEC2 CDC40 KCND1 PLAGL2 RBMS1 SFT2D3 LBX2 CACNA2D4 ZNF71 QSER1 ARRDC2 MAFG XPNPEP3
ZNF652 TBL1XR1 SRSF10 PAPOLA PAX8 CD3G PDIK1L ZDHHC9 SPEM2 DLAT TLK2 MED12L GRSF1 LENG9 DYRK1A SH3TC2 TOLLIP TMCO1 RIT1 HDAC4 FKBP5 PHC3 SOX6 PSMA5 CRLF3
PAPOLG VAT1L ATG12 PRELID2 PAPPA MRTFB PARVA RALGAPB ADD2 SLC38A1 TRAF3 SPOPL ZNF805 SAR1A NFRKB EFNA5 H3-3B RORA ZNF182 SLC2A1 MREG UBE2W PDE1B RBMS3 SEC63
COQ10B RASGRF1 DCAF12 DDX3X GPM6B CAMKK2 ENAH PSD3 WDR37 TRIL SLC30A8 FZD5 XPO5 SUFU NSFL1C SYT12 RNF144B CBX5 VAT1 SRSF3 SHANK3 IGDCC3 NFX1 MPHOSPH8 SEMA4D
KSR1 FRMPD4 PRR29 GLS REST FBXL20 TMEM129 DUSP8 MNT KLHL5 SCN5A ZNF507 HAPSTR1 CUEDC1 CREBRF WNT10A RIMS4 GRB2 ABR JADE2 LSM8 KLF15 FAM234B SLC26A9 NODAL
C6orf89 BMP8B TBX6 CSRNP3 RBM14 IGF1 KMT5A C1orf21 PURB PAG1 ANKRD52 FBXO33 CALN1 EPG5 CSNK1G1 BCL2L2 NXPE3 IGF1R BRD3 MEF2D MOCS1 ALPK3 RNF41 GNAT1 NUFIP2
PIK3R3 OTUD7B VANGL1 TANC2 RANBP10 AAK1 SARM1 MTF1 TFCP2L1 LPP ELFN2 DBT LDLRAD2 SPIN3 GIPC3

Set: hsa-miR-378h
Link: http://www.targetscan.org/cgi-bin/targetscan/vert_70/targetscan.cgi?mirg=hsa-miR-378h
